Organism: Mus musculus
Source: Mouse Genome Informatics, Mammalian Phenotype annotations of single-gene genotypes

Genes whose perturbation gives this phenotype (1):
- Ccdc159 (coiled-coil domain containing 159): Ccdc159<em1Yingz>/Ccdc159<em1Yingz> PMID:38236177

Further genes annotated to more specific terms (1):
Nf1

Phenotype: increased spermatid number
greater number of spermatids
Identifier: MP:0014632
Synonyms: elevated spermatid numbers
Parent terms: is a abnormal spermatid morphology
Child terms with annotated genes: increased round spermatid number (2); increased elongated spermatid number (1)
